Organism: Homo sapiens
Source: Enrichr library BioPlex 2017
Set type: proteins that physically interact with the named protein or belong to its complex
Resource: http://bioplex.hms.harvard.edu/

Genes (21):
ADAM33, CHST9, CSNK1A1, DKK1, DKKL1, ETV6, FCGRT, KLK5, MGAT4C, PARP16, POMK, PRSS37, RASD2, RASSF1, SCGB1D1, SOST, ST8SIA4, TAFAZZIN, TENT4A, TGIF2LY, WNT10B

Gene list: LRP6
